# After-Cataract

Organism: Homo sapiens
Source: Harmonizome dataset DisGeNET Gene-Disease Associations
Set type: disease
Association: gene-disease associations curated from genetic association studies
Measurement: genetic association by data aggregation from genome-wide association and other genetic association studies

Genes (21):
- SMAD2 (SMAD family member 2)
- ACD (ACD shelterin complex subunit and telomerase recruitment factor)
- CAT (catalase)
- TGFB2 (transforming growth factor beta 2)
- TPM2 (tropomyosin 2)
- PLXNA2 (plexin A2)
- CFH (complement factor H)
- GALT (galactose-1-phosphate uridylyltransferase)
- WRN (WRN RecQ like helicase)
- MMP13 (matrix metallopeptidase 13)
- SFN (stratifin)
- MMP9 (matrix metallopeptidase 9)
- IL10 (interleukin 10)
- EGFR (epidermal growth factor receptor)
- FN1 (fibronectin 1)
- IL13 (interleukin 13)
- GALK1 (galactokinase 1)
- TNC (tenascin C)
- IL6 (interleukin 6)
- MMP2 (matrix metallopeptidase 2)
- TGFBI (transforming growth factor beta induced)

Link: https://www.disgenet.org/browser/0/1/0/C1306068
